# negative regulation of protein processing

Organism: Homo sapiens
Source: Gene Ontology annotations
Aspect: biological process
Evidence codes: IC inferred by curator; IDA direct assay; IEA electronic annotation; IMP mutant phenotype; TAS traceable author statement

Any process that decreases the rate, frequency or extent of protein maturation by peptide bond cleavage.

Genes annotated directly (13):
- PRNP (prion protein (Kanno blood group)): involved in, TAS (has input APP; negatively regulates amyloid-beta formation) PMID:23386614
- MDM2 (MDM2 proto-oncogene): involved in, IEA
- TMEM98 (transmembrane protein 98): involved in, IEA
- MAGEA3 (MAGE family member A3): involved in, IDA (part of negative regulation of endoplasmic reticulum stress-induced intrinsic apoptotic signaling pathway) PMID:12097332
- MIR152 (microRNA 152): acts upstream of, IDA (occurs in endothelial cell of umbilical vein; causally upstream of negative regulation of tumor necrosis factor-mediated signaling pathway) PMID:24813629
- SNX12 (sorting nexin 12): involved in, IDA (has input APP) PMID:22709416
- SERPINE2 (serpin family E member 2): involved in, IC PMID:19855083
- ACP4 (acid phosphatase 4): involved in, IMP PMID:15219672
- USP17L2 (ubiquitin specific peptidase 17 like family member 2): involved in, IMP PMID:19188362
- GAS1 (growth arrest specific 1): involved in, IMP (has input APP) PMID:21357679
- NLRP7 (NLR family pyrin domain containing 7): involved in, IDA (has input IL1B; has input CASP1) PMID:15817483
- CHAC1 (ChaC glutathione specific gamma-glutamylcyclotransferase 1): involved in, IMP PMID:22445366
- LRRK2 (leucine rich repeat kinase 2): involved in, IDA (has input UniProtKB:P12532) PMID:21370995

Further genes annotated to more specific terms (7):
- FURIN (furin, paired basic amino acid cleaving enzyme)
- PLAU (plasminogen activator, urokinase)
- SERPINE1 (serpin family E member 1)
- THBS1 (thrombospondin 1)
- PLAT (plasminogen activator, tissue type)
- SERPINF2 (serpin family F member 2)
- CTSZ (cathepsin Z)

Identifier: GO:0010955
Synonyms: negative regulation of protein maturation by peptide bond cleavage
Parent terms: is a negative regulation of proteolysis; is a regulation of protein processing; is a negative regulation of protein maturation
Regulates: negatively regulates protein processing
Child terms with annotated genes: negative regulation of plasminogen activation (7); zymogen inhibition (1)
